Organism: Schizosaccharomyces pombe
Source: Gene Ontology annotations
Aspect: biological process
Evidence codes: IBA biological aspect of ancestor; IEA electronic annotation; IMP mutant phenotype; ISS sequence or structural similarity

Genes annotated directly (7):
- alg10 (dolichyl-phosphate-glucose--glycolipid alpha-glucosyltransferase Alg10): involved in, IMP PMID:34851357
- alg12 (dolichyl-P-Man:Man(7)GlcNAc(2)-PP-dolichyl-alpha-1,6-mannosyltransferase): involved in, IMP PMID:34851357; ISS
- alg3 (dolichol-P-Man-dependent alpha(1-3) mannosyltransferase Alg3): involved in, IMP PMID:34851357; IBA
- alg6 (glucosyltransferase Alg6): involved in, IMP PMID:34851357
- alg8 (dolichyl glucosyltransferase Alg8): involved in, IMP PMID:34851357
- alg9 (mannosyltransferase complex subunit Alg9): involved in, IMP PMID:34851357
- och1 (Golgi alpha-1,6-mannosyltransferase Och1): involved in, IMP PMID:11231017

Genes annotated directly: involved in, IBA (4):
- mpg1 (mannose-1-phosphate guanyltransferase Mpg1)
- alg1 (mannosyltransferase complex subunit Alg1)
- nus1 (ditrans,polycis-decaprenylcistransferase)
- rer2 (cis-prenyltransferase)

Genes annotated directly: involved in, IEA (8):
- anp1 (mannan polymerase I complex subunit Anp1)
- dpm3 (dolichol-phosphate mannosyltransferase subunit 3)
- pvg3 (galactosylxylosylprotein 3-beta-galactosyltransferase Pvg1)
- gpt1 (UDP-glucose--glycoprotein glucosyltransferase Gpt1)
- mnn9 (mannan polymerase complex subunit Mnn9)
- stt3 (oligosaccharyltransferase subunit Stt3)
- alg2 (mannosyltransferase complex subunit Alg2)
- ost1 (dolichyl-diphosphooligosaccharide--protein glycosyltransferase Ost1)

Genes annotated directly: involved in, IEA; IBA (6):
omh1, omh2, omh3, omh4, omh5, omh6

Further genes annotated to more specific terms (36):
alg11, alg13, alg14, alg5, dfg10, dpm1, dpm2, eos1, gbs1, gda1, gls1, gls2, gma12, gmh1, gmh2, gmh3, gmh4, gmh5, gmh6, gpt2, ogm1, ogm2, ogm4, ost2, ost3,
ost4, ost5, otg1, otg2, otg3, pdf1, pmm1, rft1, SPOM_SPAC11E3.10, swp1, wbp1

GO term: glycoprotein biosynthetic process
The chemical reactions and pathways resulting in the formation of glycoproteins, a protein that contains covalently bound glycose (i.e. monosaccharide) residues; the glycose occurs most commonly as oligosaccharide or fairly small polysaccharide but occasionally as monosaccharide.
Identifier: GO:0009101
Synonyms: glycoprotein anabolism; glycoprotein biosynthesis; glycoprotein formation; glycoprotein synthesis
Parent terms: is a macromolecule biosynthetic process; is a glycoprotein metabolic process; is a carbohydrate derivative biosynthetic process
Child terms with annotated genes: protein N-linked glycosylation (48); N-glycan processing (3); protein O-linked glycosylation (9); cell wall glycoprotein biosynthetic process (3)
